mitochondrial ATP synthesis coupled electron transport
Danio rerio, Gene Ontology annotations

The transfer of electrons through a series of electron donors and acceptors, generating energy that is ultimately used for synthesis of ATP, as it occurs in the mitochondrial inner membrane or chloroplast thylakoid membrane.

Identifier: GO:0042775
Parent terms: is a ATP synthesis coupled electron transport
Child terms with annotated genes: mitochondrial electron transport, NADH to ubiquinone (7); mitochondrial electron transport, succinate to ubiquinone (6); mitochondrial electron transport, ubiquinol to cytochrome c (5); mitochondrial electron transport, cytochrome c to oxygen (13)
Aspect: biological process
Evidence codes: IBA biological aspect of ancestor

Genes annotated directly (1):
- ndufv3 (NADH:ubiquinone oxidoreductase subunit V3): involved in, IBA

Further genes annotated to more specific terms (30):
- cox4i1l (cytochrome c oxidase subunit 4I1, like)
- cox5ab (cytochrome c oxidase subunit 5Ab)
- cox5bb (cytochrome c oxidase subunit 5Bb)
- cox6c (cytochrome c oxidase subunit 6C)
- cox7a1 (cytochrome c oxidase subunit 7A1)
- cox7a2b (cytochrome c oxidase subunit 7A2b)
- cox7a2l (cytochrome c oxidase subunit 7A2 like)
- cox8a (cytochrome c oxidase subunit 8A)
- cox8b (cytochrome c oxidase subunit 8B)
- cycsb (cytochrome c, somatic b)
- mt-co3 (cytochrome c oxidase III, mitochondrial)
- mt-nd1 (NADH dehydrogenase 1, mitochondrial)
- mt-nd2 (NADH dehydrogenase 2, mitochondrial)
- mt-nd3 (NADH dehydrogenase 3, mitochondrial)
- mt-nd4 (NADH dehydrogenase 4, mitochondrial)
- mt-nd5 (NADH dehydrogenase 5, mitochondrial)
- ndufs2 (NADH:ubiquinone oxidoreductase core subunit S2)
- ndufs8b (NADH:ubiquinone oxidoreductase core subunit S8b)
- sdha (succinate dehydrogenase complex, subunit A, flavoprotein (Fp))
- sdhaf2 (succinate dehydrogenase complex assembly factor 2)
- sdhb (succinate dehydrogenase complex, subunit B, iron sulfur (Ip))
- sdhc (succinate dehydrogenase complex, subunit C, integral membrane protein)
- sdhda (succinate dehydrogenase complex, subunit D, integral membrane protein a)
- sdhdb (succinate dehydrogenase complex, subunit D, integral membrane protein b)
- si:ch211-226l4.6 (si:ch211-226l4.6)
- si:dkey-85n7.8 (si:dkey-85n7.8)
- uqcc3 (ubiquinol-cytochrome c reductase complex assembly factor 3)
- uqcr10 (ubiquinol-cytochrome c reductase, complex III subunit X)
- uqcr11 (ubiquinol-cytochrome c reductase, complex III subunit XI)
- uqcrq (ubiquinol-cytochrome c reductase, complex III subunit VII)
